# Nkx2-9 (NK2 homeobox 9)

Organism: Mus musculus
Source: DoRothEA, low-confidence levels D and E
Confidence scale: A (highest, curated) to E (lowest, predicted from motifs or co-expression)

Confidence E, positive mode of regulation (792):
2310057J18Rik, 3110001I22Rik, 9430015G10Rik, Aak1, Aamdc, Aard, Abca2, Abcb9, Abcc1, Abhd14b, Abi2, Abi3bp, Acin1, Acot12, Acot6, Acot7, Acsl1, Adam2, Adcy10, Add1, Add3, Adgrg2, Adgrl2, Adgrl3, Adgrv1,
Adora1, Afp, Agpat4, Agxt2, Alb, Aldh3a2, Alk, Alox12, Ank3, Ankrd11, Anxa6, Ap5m1, Apobec1, Apoc1, Apol10a, Apol10b, Apol11a, Apol11b, Apol9a, Apol9b, Aqp1, Aqp7, Araf, Arhgap27, Arhgap32,
Arhgap45, Arhgef12, Arhgef16, Arhgef6, Arl5b, Arl6ip6, Arpc1a, Arpp21, Art5, Asap2, Atp11c, Atp2a1, Atp6v0d1, Atp9b, AU022252, B3galt5, Baiap3, Bbox1, Bcl2l13, Bcl2l14, Bcl6, Best3, Boc, Boll, Bpifb6,
Bptf, Bsnd, Btbd2, C1galt1c1, C1qtnf3, Cacna1b, Cacna1h, Cacul1, Calcoco2, Cald1, Calhm6, Camkk2, Capn5, Caprin2, Cbx5, Cbx6, Cc2d1b, Cc2d2b, Ccdc59, Ccdc91, Ccl24, Ccr4, Ccser2, Cd164l2, Cd2ap,
Cd300ld, Cd300ld2, Cd300ld3, Cd300ld4, Cd300ld5, Cd300lf, Cd82, Cd9, Cdc123, Cdc7, Cdh5, Cdkl4, Cdon, Cdyl, Celsr3, Cenpc1, Cep112, Cep135, Cep250, Ces4a, Cflar, Cgref1, Chchd2, Chmp2a, Chmp7,
Chn2, Chst9, Cited2, Ciz1, Clcnka, Clcnkb, Cldn17, Cldn19, Cldn2, Cldn9, Clec1a, Clip4, Cln3, Clpb, Clstn3, Col9a2, Commd2, Commd5, Coq3, Cpne4, Cpne8, Creb3l2, Csmd1, Csnk2b, Cst6,
Cstl1, Ctdspl2, Ctif, Ctnna1, Ctss, Cuedc1, Cyb5r1, Cyp2r1, Cysltr1, Cysrt1, Cyth3, Cyth4, D630003M21Rik, D7Ertd443e, Dach1, Daxx, Dbx2, Dcaf17, Ddx17, Ddx19a, Ddx19b, Ddx49, Dennd2a, Dennd2b, Dhx16,
Dhx58, Dleu7, Dlg5, Dll1, Dlx2, Dmbt1, Dmrt3, Dnajc6, Dnal1, Dnmbp, Dnpep, Dpp4, Drd5, Dsc1, Dstn, Dthd1, Dtl, Dyrk4, Dzank1, Dzip1, Eapp, Efcab6, Ehbp1, Eif3f, Eif4e1b,
Elmo2, Emc4, Enpep, Entrep3, Eogt, Epb41l3, Epdr1, Eps8, Erc2, Ern2, Etl4, Etv1, Etv4, Evc2, Evi5l, Exd1, F11r, F2rl3, F5, F8a, Fads1, Fads6, Faf1, Fam169a, Fam193a,
Fam193b, Fam216b, Fam98a, Fbh1, Fbxo28, Fchsd2, Fer, Fgl1, Fhad1, Fhl2, Fig4, Fis1, Fkbp6, Fkbp7, Flot2, Fmn1, Fmo3, Fmr1, Foxk1, Foxl2, Foxo3, Foxp2, Foxp3, Frem2, Frmd4a,
Frmpd1, Fshb, Fxyd6, G0s2, Gak, Galc, Galnt12, Garin5a, Gas2, Gca, Gclm, Ghdc, Gins3, Glb1l, Gldn, Glis3, Gmeb1, Gnai3, Gnb3, Gne, Gng13, Gns, Golga3, Gpank1, Gpc5,
Gpd1, Gpr158, Gpr15lg, Gpr83, Gpsm1, Gpt2, Gramd1c, Gramd2b, Grin2b, Grin3a, Grm8, Gsk3b, Gstm7, Gtf2f1, Gzmd, Gzme, Gzmf, Gzmg, Gzmn, Hacd1, Hbs1l, Hdac9, Heatr5a, Hilpda, Hipk3,
Hmgb1, Hnf4g, Hnrnpa1, Hnrnpul2, Homer2, Hopx, Hoxd3, Hpdl, Hpn, Hpse, Hsd17b11, Hsd17b8, Hspa4l, Hspbap1, Ibtk, Id2, Idh3a, Ids, Ifng, Ighmbp2, Igsf23, Ikzf4, Il10rb, Il17re, Il20rb,
Il5ra, Inpp4b, Inpp5b, Ints6l, Ipo4, Ireb2, Isca2, Itga7, Itsn1, Itsn2, Jade1, Jmjd1c, Kank1, Kcnc2, Kcnh4, Kcnmb4, Kctd10, Kdm2a, Kdm5d, Kdm6a, Kif18a, Kif1b, Kif3a, Kif9, Kifc3,
Klf7, Klhl10, Kmt2c, Kpna7, Krabd3, Kremen2, Krt79, Kynu, L1td1, Larp1, Ldhb, Lef1, Lemd1, Lgr6, Lhx8, Limch1, Lims2, Llgl2, Loxhd1, Lrp12, Lrrc28, Lrrc37a, Lrrc75a, Lrsam1, Lsm12,
Lsm5, Lsm6, Luc7l2, Ly6g5b, Ly9, Lzic, Macrod1, Magee2, Magt1, Maml2, Man2a2, Map2k5, Map7, Map7d3, Mapk11, Mapre3, Mbnl1, Mcfd2, Mcoln3, Mctp1, Mctp2, Mdh2, Me2, Med26, Meox1,
Mettl2, Mfap3l, Mfhas1, Mfn1, Mga, Mical1, Micu1, Minpp1, Miso1, Mllt6, Mlxip, Mmp8, Morn5, Mpg, Mprip, Mrps18b, Mrps25, Mtap, Mtpap, Mtus1, Mvp, Myh14, Mylk4, Myo9b, Naca,
Nap1l4, Nav2, Ncald, Ncbp3, Ncoa7, Ndst4, Ndufa1, Ndufa8, Ndufv1, Negr1, Neil1, Neurod4, Nfe2l3, Nfia, Nhej1, Nhsl1, Nin, Nipal3, Nisch, Nln, Nlrp4a, Nlrp4b, Nlrp4c, Nlrp4e, Nlrp4f,
Nostrin, Npc2, Npr1, Nr1i2, Nrg1, Nt5c1a, Ntn3, Nucb2, Nudt5, Nup214, Nup93, Nxf2, Nxf7, Nyap1, Oat, Or10ag2, Or10ag54, Or10ag55, Or10ag56, Or10ag57, Or11h4, Or11h4b, Or4p4, Or51b4, Or52n2,
Or52n2b, Or52n2c, Or6y1, Osgin1, Ostc, Otc, Oxr1, P3h1, P4ha2, Pals1, Papolg, Papss2, Parp14, Parvb, Pcbp4, Pcdh17, Pcdh9, Pcdhb18, Pcdhga8, Pcdhgc4, Pcgf5, Pcgf6, Pcnx2, Pcsk1, Pdcd1lg2,
Pde4dip, Pdlim5, Pfkfb2, Pgghg, Phactr1, Phactr3, Phf10, Phrf1, Pi16, Piga, Pik3c2g, Pim1, Pkhd1, Pla2g2f, Plb1, Plcb1, Plec, Plekhg5, Plk5, Plxnc1, Pmpcb, Pnma5, Pnpla6, Poglut3, Polg2,
Pomt2, Pou2f3, Pou3f3, Ppbp, Ppcs, Ppfia1, Pphln1, Ppp1r12c, Ppp1r3f, Ppp2r1b, Prdm9, Prkd2, Pros1, Proz, Prpf4b, Prr5l, Prrt3, Prss12, Prss50, Psmc1, Psmg4, Pth1r, Ptp4a1, Ptpn18, Qtman,
R3hcc1l, R3hdm1, Rab21, Rab25, Rab30, Rab9, Rad1, Rangap1, Rangrf, Rapsn, Rasef, Rasgrf1, Rasgrp3, Rasl10a, Rbm24, Rcl1, Rdh11, Reg3a, Reg3b, Reg3d, Reg3g, Ret, Rex1bd, Rflnb, Rgs3,
Rgs4, Rgs8, Rgsl1, Rhbdf1, Ripk1, Ripk2, Ripor2, Rmdn1, Rnaseh1, Rnf113a1, Rnf113a2, Rnf32, Ror2, Rpe65, Rpl34, Rpl7l1, Rpusd4, S100a10, S100a14, Sall3, Samd4b, Samd7, Sar1a, Sars1, Sash1,
Sbno1, Scml2, Scn8a, Scoc, Sdc2, Sdcbp2, Sec16a, Sec23a, Sema3d, Sema6a, Sema6d, Sergef, Sh3bp1, Shisa4, Shoc1, Sigirr, Sirt2, Ska1, Slc12a4, Slc13a1, Slc13a3, Slc16a3, Slc16a8, Slc17a4, Slc25a3,
Slc26a4, Slc26a5, Slc26a6, Slc27a2, Slc30a2, Slc34a2, Slc3a1, Slc49a4, Slc51a, Slc5a8, Slc68a1, Slc6a15, Smyd5, Snapc3, Sncb, Snx27, Snx33, Sowahb, Sox30, Sox5, Sox6, Sp100, Spata31, Spidr, Spopfm1,
Spopfm2, Spopfm3, Spx, Srarp, Srgap3, Ssr4, Ssxa1, Ssxb1, Ssxb10, Ssxb13, Ssxb2, Ssxb3, Ssxb5, Ssxb6, Ssxb8, Ssxb9, St8sia5, Stambpl1, Stard10, Stard13, Stat4, Stat5b, Stk31, Stk39, Stpg1,
Stxbp3, Suclg2, Sumo1, Sun1, Sv2b, Syne2, Syt15, Syt9, Sytl2, T, Tamm41, Taok3, Tas2r126, Tatdn1, Tbc1d13, Tbc1d23, Tbc1d9b, Tbrg4, Tbx19, Tcea3, Tdpoz1, Tdpoz2, Tdpoz3, Tdpoz4, Tdpoz5,
Tdpoz6, Tdpoz7, Tdpoz8, Tdpoz9, Tdrd5, Tefm, Terb2, Tgfbi, Thada, Thsd1, Thumpd1, Tial1, Tiam2, Ticrr, Tinagl1, Tlr4, Tlr5, Tmcc2, Tmem167b, Tmem171, Tmem174, Tmem219, Tmem245, Tmem26, Tmem42,
Tmem52b, Tmem68, Tmem69, Tnks, Tnks2, Tnni2, Tnnt2, Tnpo2, Tnpo3, Tns2, Tomm7, Top2a, Tpst2, Traf5, Traip, Trim29, Trit1, Trpc7, Trub1, Tsg101, Tspan6, Tssc4, Tstd1, Ttc23, Ttll11,
Ttn, Tubb3, Tyw1, Ube2t, Ube3a, Ubxn10, Uckl1, Ugt3a1, Ugt3a2, Unc5d, Upp1, Use1, Usp32, Usp46, Usp9y, Vegfa, Vps18, Vsnl1, Washc2, Wdr1, Wdr25, Wdr73, Wnt3, Yars2, Zbtb8a,
Zbtb8b, Zc2hc1a, Zdhhc11, Zdhhc13, Zdhhc19, Zfp148, Zfp219, Zfp266, Zfp385c, Zfp598, Zfr, Zhx1, Zkscan17, Zkscan2, Zmiz1, Zmym2, Zp3
